Organism: Homo sapiens
Source: Gene Ontology annotations
Aspect: biological process
Evidence codes: IEA electronic annotation; IMP mutant phenotype

Genes annotated directly (1):
- TSPAN18 (tetraspanin 18): acts upstream of or within, IMP (has input ORAI1) PMID:30573509

Genes annotated directly: involved in, IEA (5):
- FLOT1 (flotillin 1)
- PPP1R9B (protein phosphatase 1 regulatory subunit 9B)
- ANK1 (ankyrin 1)
- FLOT2 (flotillin 2)
- DLG1 (discs large MAGUK scaffold protein 1)

Further genes annotated to more specific terms (211):
FCHO2, ATP1B1, ABCA12, CACNB2, EHD1, EHD4, FYB2, NETO1, NSG1, MRAP2, PDZK1P1, DUOXA1, PHAF1, RAMP2, KCNIP3, HYCC2, WDR24, RDX, RAB10, ZDHHC23, MYO1F, CRB3, TRIP11, RAB31, GRIP1,
PALM, RAB34, PRKAA1, WNK3, RILPL1, NPTX1, SPTBN4, ANK3, HYCC1, FLNA, ARL13A, VPS35, SNAP23, SYS1, GPR179, ZFYVE27, PPIL2, ERBB4, KIF13A, WDR19, RAP1A, ATP1B3, EHD3, RILPL2, AMN,
GIT1, CACNB3, TSPAN5, C1QL2, WDR59, GOLGA7, VAMP7, RAPSN, ZDHHC22, AP3B1, ANK2, BBS1, LHFPL4, P2RY1, GAS6, KCNIP4, EXOC7, LGI1, MYO5A, PACSIN1, GRIP2, LRP6, F11R, CAV3, INPP5K,
SACM1L, RAMP1, EPHA2, NHERF2, SCRIB, TMEM150A, DLG2, EXOC4, NEGR1, STXBP1, RAB13, TRARG1, TSPAN33, DPP10, GOLGA4, ARFRP1, SORL1, NETO2, TESC, SLMAP, NSF, ILK, PALS1, SPTBN1, GGA3,
S100A10, BBS2, ZDHHC4, NHERF4, LRRC7, CAV1, TMEM88, MAP7, DUOXA2, TTC7A, ARL3, ROCK2, TSPAN15, ARL13B, PDZK1, GGA2, CD81, BAG4, CACNG3, SCP2, NHERF1, CACNG2, STX3, IKBKB, CACNG7,
GAK, RABEP1, RAMP3, VAMP2, FGF13, VWC2, PLEKHF1, RAB7A, WDR72, EFR3A, PKP2, AP4M1, ERBB2, KCNB2, IFT20, TNF, PRPH2, BLZF1, PRKCI, EFR3B, SMURF1, PRAM1, PIGW, TTC7B, VAMP5,
EHD2, GGA1, C1QL3, ZDHHC7, ZDHHC3, KAT2A, EXOC5, PRKG2, CNIH3, BLOC1S6, RAB26, GOLPH3, PACS2, MACF1, RAB29, KRT18, PIP5K1A, PRKCZ, ITGB1BP1, GPHN, BSG, ZDHHC2, PREPL, RAB11FIP3, PACS1,
ARF6, RAB11A, GOLPH3L, EPB41L3, DPP6, ATP6AP1, GPR158, FYB1, RAB8A, DENND4C, C2CD5, KCNB1, CCDC88A, EMP2, DLG4, OPTN, BBIP1, TSPAN14, TMED2, ZDHHC8, TNFRSF1A, MYADM, MRAP, ROCK1, EZR,
SESN2, CDH1, ZDHHC5, JUP, ACTN2, HSP90B1, SCN3B, PKP3, PTCH1, NKD2, MESD

GO term: protein localization to cell periphery
A process in which a protein is transported to, or maintained in, the cell periphery.
Identifier: GO:1990778
Parent terms: is a intracellular protein localization
Child terms with annotated genes: protein localization to plasma membrane raft (5); protein localization to plasma membrane (178); protein localization to cell cortex (2); neurotransmitter receptor transport to plasma membrane (11); protein localization to basolateral plasma membrane (3); protein localization to ciliary membrane (13); protein localization to postsynaptic membrane (32); protein localization to cleavage furrow (2)
